toll-like receptor 2 signaling pathway (GO:0034134)
Mus musculus, miEAA, GO Annotations indirect mature

microRNAs (15):
mmu-miR-129-5p, mmu-miR-142a-3p, mmu-miR-146a-3p, mmu-miR-146a-5p, mmu-miR-149-5p, mmu-miR-150-5p, mmu-miR-26a-5p, mmu-miR-3097-3p, mmu-miR-3473d, mmu-miR-450b-5p, mmu-miR-466g, mmu-miR-509-5p, mmu-miR-544-5p, mmu-miR-674-5p, mmu-miR-717
